Phenotype: spontaneous mutation rate increased
Species: Caenorhabditis elegans
Database: WormBase phenotype annotations
Description: Animals accumulate a greater number of genetic lesions than control animals in the absence of an externally controlled mutagen. In C. elegans, this is often measured by observing the number of reversion events of a known mutant gene function over a couple generations.
Identifier: WBPhenotype:0000228
Parent terms: is a organism homeostasis metabolism variant
Child terms with annotated genes: transposon mutator (11)

Genes whose perturbation gives this phenotype (79):
- Y39A3CL.4 (TLDc domain-containing protein): (RNAi) WBPaper00005736
- C30G7.5 (G-protein coupled receptors family 1 profile domain-containing protein): (RNAi) WBPaper00005736
- T28D6.4 (Nephrocystin 3-like N-terminal domain-containing protein): (RNAi) WBPaper00005736
- set-9 (Histone-lysine N-methyltransferase set-9): (RNAi) WBPaper00005736
- F59G1.10 (ncRNA): (allele) WB:WBVar00088774
- clk-2 (Telomere length regulation protein clk-2): (allele) WBPaper00000565
- dli-1 (Dynein light intermediate chain): (RNAi) WBPaper00005736
- efl-3 (Transcription factor efl-3): (RNAi) WBPaper00005736
- set-25 (Histone-lysine N-methyltransferase set-25): (RNAi) WBPaper00005736
- Y111B2A.1 (Protein kinase domain-containing protein): (RNAi) WBPaper00005736
- mks-6 (C2 domain-containing protein): (allele) WBPaper00031296
- cul-1 (Cullin-1): (RNAi) WBPaper00005736
- ung-1 (Uracil-DNA glycosylase): (RNAi) WBPaper00005736
- hda-3 (Histone deacetylase): (RNAi) WBPaper00005736
- mmad-1 (Methylmalonic aciduria and homocystinuria type D homolog, mitochondrial): (RNAi) WBPaper00005736
- mrps-30 (Mitochondrial Ribosomal Protein, Small): (RNAi) WBPaper00005736
- saeg-2 (Suppressor of activated egl-4 protein 2): (RNAi) WBPaper00005736
- set-8 (SET domain-containing protein): (RNAi) WBPaper00005736
- F59G1.4 (LisH domain-containing protein;VQ domain-containing protein): (allele) WB:WBVar00088774
- dog-1 (Helicase ATP-binding domain-containing protein): (RNAi) WBPaper00005308
- F14F9.5 (uncharacterized protein): (RNAi) WBPaper00005736
- lin-4 (ncRNA): (allele) WB:WBVar00088774
- msh-2 (DNA mismatch repair proteins mutS family domain-containing protein): (RNAi) WBPaper00005340; (RNAi) WBPaper00005736
- jhdm-1 (JmjC domain-containing histone demethylation protein 1): (RNAi) WBPaper00005736
- tdc-1 (Tyrosine decarboxylase): (allele) WBPaper00033406
- R06F6.8 (Guanine nucleotide exchange factor subunit R06F6.8): (RNAi) WBPaper00005736
- lgc-55 (Ligand-Gated ion Channel): (allele) WBPaper00033406
- Y39A3CL.3 (C4-dicarboxylate ABC transporter): (RNAi) WBPaper00005736
- msh-6 (DNA mismatch repair protein): (RNAi) WBPaper00005340; (RNAi) WBPaper00005736
- che-3 (Cytoplasmic dynein 2 heavy chain 1): (allele) WB:WBVar00143763
- dyf-2 (WD repeat-containing protein dyf-2): (RNAi) WBPaper00005736
- hpr-17 (uncharacterized protein): (RNAi) WBPaper00005736
- cdc-5L (Cell division cycle 5-like protein): (RNAi) WBPaper00005736
- nol-9 (Polynucleotide 5'-hydroxyl-kinase nol-9): (RNAi) WBPaper00005736
- rev-1 (DNA repair protein REV1): (RNAi) WBPaper00005736
- dcs-1 (5'-(N(7)-methyl 5'-triphosphoguanosine)-;m7GpppX diphosphatase): (RNAi) WBPaper00005736
- rfc-1 (Replication factor C subunit 1): (RNAi) WBPaper00005736
- dnj-25 (J domain-containing protein): (RNAi) WBPaper00005736
- hil-1 (Histone H1.X): (RNAi) WBPaper00005736
- mlh-1 (DNA mismatch repair protein S5 domain-containing protein): (RNAi) WBPaper00005736
- tut-1 (Cytoplasmic tRNA 2-thiolation protein 1): (RNAi) WBPaper00005736
- dnj-15 (J domain-containing protein): (RNAi) WBPaper00005736
- prmt-5 (Protein arginine N-methyltransferase 5): (RNAi) WBPaper00005736
- his-71 (Histone H3.3 type 1): (RNAi) WBPaper00005736
- gtbp-1 (Ras GTPase-activating protein-binding protein gtbp-1): (RNAi) WBPaper00005736
- cul-6 (Cullin-6): (RNAi) WBPaper00005736
- hda-11 (Histone deacetylase 11): (RNAi) WBPaper00005736
- R03D7.2 (DNA2/NAM7 helicase-like C-terminal domain-containing protein): (RNAi) WBPaper00005736
- hus-1 (Checkpoint protein): (allele) WBPaper00005597
- trpp-11 (Foie-gras_1 domain-containing protein;TRAPP II complex TRAPPC10 C-terminal domain-containing protein;Trafficking protein particle complex subunit 11 domain-containing protein): (RNAi) WBPaper00005736
- cul-5 (Cullin-5): (RNAi) WBPaper00005736
- parp-1 (Poly): (RNAi) WBPaper00005736
- Y71F9AL.2 (Protein kinase domain-containing protein): (RNAi) WBPaper00005736
- cdc-14 (Tyrosine-protein phosphatase cdc-14): (RNAi) WBPaper00005736
- jmjd-5 (JmjC domain-containing protein 5;N-acetyltransferase domain-containing protein): (RNAi) WBPaper00005736
- hda-1 (Histone deacetylase 1): (RNAi) WBPaper00005736
- ccnk-1 (Cyclin-like domain-containing protein): (RNAi) WBPaper00005736
- mrt-2 (Cell cycle checkpoint protein RAD1 homolog mrt-2): (RNAi) WBPaper00005736
- rfc-3 (Replication factor C subunit 3): (RNAi) WBPaper00005736
- srxa-6 (Serpentine Receptor, class T): (RNAi) WBPaper00005736
- pms-2 (Mismatch repair endonuclease PMS2): (RNAi) WBPaper00005736
- hda-2 (Putative histone deacetylase 2): (RNAi) WBPaper00005736
- smk-1 (Serine/threonine-protein phosphatase 4 regulatory subunit 3-like central domain-containing protein): (allele) WBPaper00000565
- apn-1 (Apurinic-apyrimidinic endonuclease): (RNAi) WBPaper00035564
- H14A12.3 (Protein rogdi homolog): (RNAi) WBPaper00005736
- rpa-2 (Replication protein A C-terminal domain-containing protein): (RNAi) WBPaper00005736
- lin-61 (Protein lin-61): (RNAi) WBPaper00005736
- T05A12.4 (RING-type domain-containing protein): (RNAi) WBPaper00005736
- ctf-18 (AAA+ ATPase domain-containing protein): (RNAi) WBPaper00005736
- cdk-11.1 (Cyclin-dependent kinase 11.1): (RNAi) WBPaper00005736
- skr-15 (Skp1-related protein): (RNAi) WBPaper00005736
- rcq-5 (ATP-dependent DNA helicase): (RNAi) WBPaper00005736
- ttc-39B (Tetratricopeptide repeat protein ttc-39B): (RNAi) WBPaper00005736
- Y56A3A.33 (Exonuclease domain-containing protein): (RNAi) WBPaper00005736
- sir-2.2 (NAD-dependent protein deacylase sir-2.2): (RNAi) WBPaper00005736
- xpa-1 (XPA C-terminal domain-containing protein): (allele) WBPaper00031296
- swsn-7 (ARID domain-containing protein;SWI/SNF chromatin remodeling complex subunit swsn-7): (RNAi) WBPaper00005736
- sin-3 (Paired amphipathic helix protein sin-3): (RNAi) WBPaper00005736
- set-26 (Histone-lysine N-methyltransferase set-26): (RNAi) WBPaper00005736

Further genes annotated to more specific terms (11):
mut-7, ZK1098.12, mut-5, rde-3, mut-4, eif-2Balpha, mut-1, ZK1098.3, mut-6, ZK1098.9, mut-3
